microRNA set: nitrogen utilization (GO:0019740)
Species: Homo sapiens
Database: miEAA, GO Annotations indirect mature

microRNAs (90):
- hsa-miR-6747-3p
- hsa-miR-6805-5p
- hsa-miR-5193
- hsa-miR-519d-5p
- hsa-miR-4318
- hsa-miR-302e
- hsa-miR-520c-3p
- hsa-miR-660-3p
- hsa-miR-8073
- hsa-miR-4693-5p
- hsa-miR-888-5p
- hsa-miR-221-5p
- hsa-miR-3922-3p
- hsa-miR-186-3p
- hsa-miR-4257
- hsa-miR-6499-3p
- hsa-miR-378h
- hsa-miR-4722-3p
- hsa-miR-20a-5p
- hsa-miR-1976
- hsa-miR-4768-5p
- hsa-miR-520g-3p
- hsa-miR-1915-3p
- hsa-miR-7856-5p
- hsa-miR-371a-5p
- hsa-miR-6778-3p
- hsa-miR-520b-3p
- hsa-miR-1279
- hsa-miR-520h
- hsa-miR-6878-3p
- hsa-miR-6875-3p
- hsa-miR-17-5p
- hsa-miR-520e-3p
- hsa-miR-455-3p
- hsa-miR-378f
- hsa-miR-519e-5p
- hsa-miR-526b-3p
- hsa-miR-520a-3p
- hsa-miR-378d
- hsa-miR-422a
- hsa-miR-1278
- hsa-miR-373-3p
- hsa-miR-372-3p
- hsa-miR-6845-3p
- hsa-miR-6727-3p
- hsa-miR-519d-3p
- hsa-miR-302c-3p
- hsa-miR-1200
- hsa-miR-6807-5p
- hsa-miR-486-3p
- hsa-miR-106a-5p
- hsa-miR-544b
- hsa-miR-4312
- hsa-miR-5695
- hsa-miR-302a-3p
- hsa-miR-93-5p
- hsa-miR-6764-5p
- hsa-miR-512-3p
- hsa-miR-6873-3p
- hsa-miR-892a
- hsa-miR-6744-3p
- hsa-miR-212-5p
- hsa-miR-378i
- hsa-miR-136-5p
- hsa-miR-520d-3p
- hsa-miR-1911-5p
- hsa-miR-378a-3p
- hsa-miR-20b-5p
- hsa-miR-106b-5p
- hsa-miR-4757-5p
- hsa-miR-302d-3p
- hsa-miR-150-5p
- hsa-miR-6516-5p
- hsa-miR-378e
- hsa-miR-6798-5p
- hsa-miR-377-5p
- hsa-miR-2114-3p
- hsa-miR-515-5p
- hsa-miR-4659b-3p
- hsa-miR-6809-3p
- hsa-miR-3176
- hsa-miR-378b
- hsa-miR-4793-5p
- hsa-miR-302b-3p
- hsa-miR-2467-3p
- hsa-miR-4324
- hsa-miR-6086
- hsa-miR-6833-3p
- hsa-miR-378c
- hsa-miR-4659a-3p
